# vm2

Organism: Caenorhabditis elegans
Source: WormBase anatomy annotations

Vulval muscle 2

Genes expressed here (4):
- fbxl-4 (F-box domain-containing protein): WBPaper00005281
- mls-1 (T-box transcription factor mls-1): WBPaper00005080
- nud-2 (Protein nud-2): uncertain, WBPaper00005281
- unc-53 (Adapter protein unc-53;Calponin-homology (CH) domain-containing protein): WBPaper00005353

Identifier: WBbt:0004852
Parent terms: is a vulval muscle, type 2
